UCP2 (Homo sapiens): relations recorded in curated interaction databases

UCP2 interacts with ALDH3A1 (BioGRID) [PMID 26186194, 33961781]; AMY1A (IntAct/BioGRID) [PMID 26186194, 28514442, 33961781]; AMY1B (IntAct/BioGRID) [PMID 26186194, 28514442, 33961781]; AMY1C (IntAct/BioGRID) [PMID 26186194, 28514442, 33961781]; ANXA1 (BioGRID) [PMID 26186194]; BTBD1 (BioGRID) [PMID 33961781]; CRNN (IntAct/BioGRID) [PMID 26186194, 28514442, 33961781]; CST2 (IntAct/BioGRID) [PMID 26186194, 28514442, 33961781]; CST4 (IntAct/BioGRID) [PMID 26186194, 28514442, 33961781]; FLG (IntAct/BioGRID) [PMID 26186194, 28514442, 33961781]; HAL (BioGRID) [PMID 26186194]; IGHA2 (IntAct) [PMID 28514442]; KRTAP10-3 (BioGRID) [PMID 25416956]; KRTAP10-7 (IntAct/BioGRID) [PMID 25416956]; MUC7 (IntAct/BioGRID) [PMID 26186194, 28514442, 33961781]; NCCRP1 (IntAct/BioGRID) [PMID 28514442]; PIGR (IntAct/BioGRID) [PMID 26186194, 28514442]; PPIB (BioGRID) [PMID 26186194, 28514442, 33961781]; S100A6 (BioGRID) [PMID 33961781]; SERPINB3 (IntAct/BioGRID) [PMID 28514442, 33961781]; SERPINB4 (IntAct/BioGRID) [PMID 26186194, 28514442, 33961781]; TRIM25 (BioGRID) [PMID 29117863]; YWHAB (BIND/BioGRID/HPRD) [PMID 10785390]; YWHAG (BIND/HPRD) [PMID 10785390]; YWHAQ (BIND/BioGRID/HPRD) [PMID 10785390].
UCP2 interacts with YWHAZ (BIND/BioGRID/HPRD) [PMID 10785390]; ZG16B (IntAct/BioGRID) [PMID 26186194, 28514442, 33961781].